GO term: central tolerance induction to self antigen
Species: Canis lupus familiaris
Database: Gene Ontology annotations
Description: Tolerance induction in the central lymphoid organs directed at self antigens.
Identifier: GO:0002509
Parent terms: is a central tolerance induction; is a tolerance induction to self antigen
Aspect: biological process
Evidence codes: IBA biological aspect of ancestor; IEA electronic annotation

Genes annotated directly (1):
- AIRE (autoimmune regulator): involved in, IBA; IEA
